figl-1
Caenorhabditis elegans, WormEnrichr library PPI Hubs BioGRID 2018

Set type: interaction partners of the named gene

Genes (9):
- mrt-2 (Cell cycle checkpoint protein RAD1 homolog mrt-2)
- slfl-5 (Tr-type G domain-containing protein)
- atn-1 (Alpha-actinin, sarcomeric)
- gei-18 (GEX Interacting protein)
- mpk-1 (Mitogen-activated protein kinase mpk-1)
- smo-1 (Small ubiquitin-related modifier)
- T04C9.1 (Rho GTPase-activating protein 26;SH3 domain-containing protein)
- sorb-1 (SH3 domain-containing protein;Sorbin and SH3 domain-containing protein 1 homolog)
- figl-1 (AAA domain-containing protein;Fidgetin-like protein 1;Spastin/Vps4 C-terminal domain-containing protein)
